Organism: Drosophila melanogaster
Source: Alliance of Genome Resources curated wild-type expression

Genes expressed here (3):
- mtSSB (mitochondrial single stranded DNA-binding protein): (larval stage, protein expression) PMID:1460464
- nau (nautilus): (embryonic stage 17, immunohistochemistry) PMID:1902570; (embryonic stage 15, immunohistochemistry) PMID:1902570; 6 more
- Tl (Toll): (embryonic stage, in situ reporter) PMID:1505024

Structure: muscle cell of abdominal 7 ventral oblique muscle 4
Any muscle cell (FBbt:00005074) that is part of some abdominal 7 ventral oblique muscle 4 (FBbt:00058733).
Identifier: FBbt:00000930
Synonyms: A7 VO4 cell
Parent terms: is a muscle cell of ventral oblique muscle 4; part of abdominal 7 ventral oblique muscle 4
